t70-white-adipose_male_4w
Rattus norvegicus (genes given as human orthologs), Harmonizome dataset MoTrPAC Rat Endurance Exercise Training

rat tissue sample identified by [tissue]_[sex]_[age in weeks] (Molecular Transducers of Physical Activity Consortium)

Set type: tissue sample
Association: gene-tissue sample association by differential expression of gene across tissue samples
Measurement: gene expression by RNA-seq

High expression (24):
- THEM5 (thioesterase superfamily member 5)
- SERPINB12 (serpin family B member 12)
- TRIM67 (tripartite motif containing 67)
- LY6D (lymphocyte antigen 6 family member D)
- CERS3 (ceramide synthase 3)
- DSC1 (desmocollin 1)
- DGAT2L6 (diacylglycerol O-acyltransferase 2 like 6)
- KPRP (keratinocyte proline rich protein)
- AADACL4 (arylacetamide deacetylase like 4)
- NCCRP1 (NCCRP1, F-box associated domain containing)
- PNPLA5 (patatin like domain 5, triacylglycerol lipase)
- AWAT1 (acyl-CoA wax alcohol acyltransferase 1)
- HAL (histidine ammonia-lyase)
- SCN10A (sodium voltage-gated channel alpha subunit 10)
- ABCA12 (ATP binding cassette subfamily A member 12)
- ADGRF4 (adhesion G protein-coupled receptor F4)
- ALOX12B (arachidonate 12-lipoxygenase, 12R type)
- KRTDAP (keratinocyte differentiation associated protein)
- WNT3 (Wnt family member 3)
- LYPD5 (LY6/PLAUR domain containing 5)
- CRCT1 (cysteine rich C-terminal 1)
- CTSZ (cathepsin Z)
- DBT (dihydrolipoamide branched chain transacylase E2)
- HSD3B2 (hydroxy-delta-5-steroid dehydrogenase, 3 beta- and steroid delta-isomerase 2)

Low expression (8):
- KRT25 (keratin 25)
- SENP1 (SUMO specific peptidase 1)
- COL23A1 (collagen type XXIII alpha 1 chain)
- SEMA5A (semaphorin 5A)
- FAM131A (family with sequence similarity 131 member A)
- LMO3 (LIM domain only 3)
- LTBP2 (latent transforming growth factor beta binding protein 2)
- EGFL6 (EGF like domain multiple 6)
